# iris morphogenesis

Organism: Homo sapiens
Source: miEAA, miRPathDB GO Biological process mature

microRNAs (2):
- hsa-miR-494-3p
- hsa-miR-199a-5p
